Organism: Homo sapiens
Source: Enrichr library BioPlex 2017
Set type: proteins that physically interact with the named protein or belong to its complex
Resource: http://bioplex.hms.harvard.edu/

Genes (32):
YY1, DSCC1, MIB2, HELLS, ZNHIT6, EOGT, OAF, DDX11L8, MCM8, HDAC3, HOXD13, RBM14-RBM4, TOR3A, LMLN, UBR5, ZNF644, KIAA1671, TUBB3, POGLUT1, ACOT9, SETD2, TRMT44, PIP4P2, SENP1, LRP5,
FIGNL1, MSTO1, SMG8, FERMT2, TUBA1A, DCP2, ZNG1A

Gene list: F9
